collagen receptor activity (GO:0038064)
Mus musculus, miEAA, GO Annotations indirect mature

microRNAs (7):
- mmu-miR-466k
- mmu-miR-126a-3p
- mmu-miR-466i-5p
- mmu-miR-1902
- mmu-miR-466f
- mmu-miR-466l-5p
- mmu-miR-466d-5p
